Transcription factor: ZNF425 (zinc finger protein 425)
Species: Homo sapiens
Database: ChEA3 tissue library, skin
Content: genes co-expressed with the factor in samples of this tissue

Co-expressed genes (300):
YWHAEP4, RP11-37O16.8, FAM90A25P, MTND1P36, FAM90A26, EIF4A1P12, ZBTB8OSP1, RP1-69E11.3, RP11-762H8.2, RAP1BP2, NEFH, RBM17P4, MAP4K2, SYF2P1, AC138028.1, RP11-411G2.1, SDHDP2, RP11-727A23.8, PIRT, ATP5PDP4, RP11-730B22.1, NEFHP1, PDZPH1P, FAM90A2P, NEK3,
GNB3, INA, AC092106.2, MARCKSL1P2, SLC25A35, RPL4P6, ZNF764, RP11-270M14.1, LDHAP2, SLC35G6, THAP12P2, RP11-480I12.2, PSPN, RP11-195C7.2, ZNF90P1, RPL36P2, RP11-18B3.2, CTD-2200P10.1, HMGB1P28, R3HDM1, IDH3G, FAM90A12, ZNF197, AC006033.22, SPRN,
GOLGA8R, HMGB1P8, GP6, C17orf78, CLEC4C, GAPDHP60, HYAL4, AL049794.1, KCNJ11, AC090958.1, RP11-266I3.1, RP11-339B9.1, TBPL1, SLC22A11, SIGLEC16, CCDC24, SLC12A3, APOL2, AC024082.4, RP11-64K10.1, TMEM169, TRMT10C, GBP3, MRPS36P1, CASP16P,
RP11-2I17.1, SLC52A3, STARP1, RPL29P25, RP11-606M12.1, SEM1, SEC63P1, RPL23AP23, PTPMT1, AP4B1, INGX, GAPDHP72, NPC1L1, HIGD1AP14, ARHGDIG, RP11-32P22.1, RP11-124D2.7, VSIG1, AQP6, DMBT1L1, TBC1D27P, GTPBP3, AC018738.2, DOCK8-AS1, HRH1,
VN1R84P, RPS3AP49, WFDC8, PRSS40A, AC111200.2, RP1-217P22.2, TMEM35B, TBX6, RIPPLY3, ACTG1P9, LLPHP1, OSR2, COX7A1, AC005176.2, MDS2, ATP1A4, RP11-162D9.1, RPS19P3, SPCS2P4, AP003419.11, CTD-2547L16.3, FRMPD3, OR10V3P, DNAAF6, ZNF843,
RP11-271K11.6, ZNF169, ZDHHC8BP, TTC21A, MRPL49, TIMM8BP2, RP11-58E21.1, NME2P1, CTD-2186M15.1, CCDC198, RPL23AP34, LILRB1, RP11-809N15.3, IMMP1L, SLC51A, MRPS17, CSTL1, VWCE, TMPRSS11BNL, BECN1, CTB-159G17.4, CTD-2521M24.4, LPO, RPS27L, SLIRP-OT1,
RP11-362F19.2, KRCC1, MTRES1, HSD17B3, AL354828.1, PRAM1, LRTM1, NYAP2, FAM153CP, RPS5P2, ATP5MC1P8, NDE1P2, COMMD1, FTLP3, ELOCP33, PDILT, SVOP, ARL11, DYDC1, RND1, LYRM4, RBBP4P1, SERF1A, ACYP2, SLC36A3,
SLAMF6, ABCC6, HNRNPA1L3, COX6B2, RPS20P22, DIRAS2, NMUR1, MRPS24, SCN3B, LCN12, RP11-378G13.2, CFAP300, ACSL6, MINAR2, TCF23, AL353898.1, KCNG4, SIGLEC11, HTR1D, CTB-134H23.3, AC107983.4, ARID5B, COA3, RP11-820K3.3, RP11-804M7.1,
TMEM266, IZUMO2, LGALS4, KLRC1, FAAP24, TRAPPC2B, GCAT, PTGES3L, PCDHA13, FTLP2, CRTAM, SPACA9, FAM133B, MICOS13, AC007327.6, CHRNB4, KGD4, HDAC8, RP11-347C12.3, CYP3A43, NPM1P12, CTD-2542C24.2, SAMD11, AC110926.4, HSD11B1L,
AC009967.3, PSMA2, PNLIPRP1, CTB-167G5.6, PABIR3, LILRA2, CHP1, CMB9-22P13.1, RP11-208P4.1, RP11-155G15.3, MRPL47, EXD1, IL10, NWD1, TMSB4XP4, RP11-515E23.1, ZIM3, CFAP299, FRRS1L, CLLU1, RPS6P20, NLRP12, TMEM150B, PSME2P2, ADGRD2,
RHBG, SERPINE4P, TTLL10, FCRL2, SPACA6, IFIT6P, FLT3LG, ADAMTSL2, UNGP1, COPS6, IFITM2, IFT20, MRPL50, CFAP97D1, SLC68A1, MSANTD1, SNTG1, PINLYP, BNIP3P28, AL365202.1, MKRN9P, SPRED3, MTND4P30, SLC39A4, RP11-209M4.1,
HAMP, SULT2A1, CERS5, ANO4, RPAP1, LYL1, RP11-234B24.6, RPL21P131, LINC03042, TULP3, TXLNGY, KHDC1, AC016712.1, OTUD6A, SPATA21, AC019109.1, DFFB, RPL7P6, FAM106A, SS18L2, DBIL5P2, STMP1, RP11-551L14.4, CDH15, RBM22P2
